Compounds and their targets, Probes & Drugs
Organism: Homo sapiens
Each line gives the genes, then the name.

CRBN (biochemical pActivity 5.85) -> PD238339
CRBN (biochemical pActivity 5.85); DDB1 (biochemical pActivity 5.85) -> PD238769
CRBN (biochemical pActivity 5.85); DDB1 (biochemical pActivity 5.85); IKZF3 (cellular pActivity 6.89) -> PD238984
CRBN (biochemical pActivity 5.91); DDB1 (biochemical pActivity 5.91) -> PD238369
CRBN (biochemical pActivity 5.92); DDB1 (biochemical pActivity 5.92) -> PD238279
CRBN (biochemical pActivity 5.92); DDB1 (biochemical pActivity 5.92) -> CRBN ligand-881
CRBN (biochemical pActivity 5.94) -> Desamino lenalidomide-6-OH
CRBN (biochemical pActivity 5.94); DDB1 (biochemical pActivity 5.94); IKZF3 (cellular pActivity 9.3) -> cmp61
CRBN (biochemical pActivity 5.96) -> PD238554
CRBN (biochemical pActivity 5.96); DDB1 (biochemical pActivity 5.96) -> PD238043
CRBN (biochemical pActivity 5.98; cellular pActivity 5.98); JAK2 (cellular pActivity 7.59) -> PD172914
CRBN (biochemical pActivity 5.99); DDB1 (biochemical pActivity 5.99); HDAC3 (cellular pActivity 7.89) -> SJ42176
CRBN (biochemical pActivity 6.01); BRD4 (cellular pActivity 5.46) -> ZXH-1-144
CRBN (biochemical pActivity 6.06); DDB1 (biochemical pActivity 6.06); IKZF3 (cellular pActivity 8.48) -> cmp47
CRBN (biochemical pActivity 6.09); DDB1 (biochemical pActivity 6.09) -> PD238776
CRBN (biochemical pActivity 6.13); DDB1 (biochemical pActivity 6.13); IKZF3 (cellular pActivity 6.85) -> PD238762
CRBN (biochemical pActivity 6.15); DDB1 (biochemical pActivity 6.15) -> Thalidomide-5-Br
CRBN (biochemical pActivity 6.16) -> PD158417
CRBN (biochemical pActivity 6.17); NS3 (biochemical pActivity 6.17) -> DGY-03-081
CRBN (biochemical pActivity 6.18) -> PD238761
CRBN (biochemical pActivity 6.18); DDB1 (biochemical pActivity 6.18) -> PD238039
CRBN (biochemical pActivity 6.2); DDB1 (biochemical pActivity 6.2) -> PD238042
CRBN (biochemical pActivity 6.22); DDB1 (biochemical pActivity 6.22) -> Thalidomide 4-fluoride
CRBN (biochemical pActivity 6.22; cellular pActivity 6.24) -> EM-12
CRBN (biochemical pActivity 6.23); DDB1 (biochemical pActivity 6.23); IKZF3 (cellular pActivity 6.51) -> PD238760
CRBN (biochemical pActivity 6.24); DDB1 (biochemical pActivity 6.24) -> PD238578
CRBN (biochemical pActivity 6.24); DDB1 (biochemical pActivity 6.24) -> PD238861
CRBN (biochemical pActivity 6.28); DDB1 (biochemical pActivity 6.28) -> PD238079
CRBN (biochemical pActivity 6.3) -> PD238874
CRBN (biochemical pActivity 6.3) -> PD238945
CRBN (biochemical pActivity 6.3); DDB1 (biochemical pActivity 6.3); IKZF3 (cellular pActivity 8.62) -> cmp45
CRBN (biochemical pActivity 6.31); DDB1 (biochemical pActivity 6.31) -> C6
CRBN (biochemical pActivity 6.31); NS3 (biochemical pActivity 6.31) -> DGY-04-035
CRBN (biochemical pActivity 6.31; cellular pActivity 6.22); IRAK4 (cellular pActivity 7.27) -> PD155358
CRBN (biochemical pActivity 6.33) -> Cereblon inhibitor 2
CRBN (biochemical pActivity 6.36); BRD4 (cellular pActivity 5.8) -> ZXH-1-137
CRBN (biochemical pActivity 6.39); DDB1 (biochemical pActivity 6.39) -> PD200266
CRBN (biochemical pActivity 6.42) -> (S)-5-OH
CRBN (biochemical pActivity 6.42) -> MRT-2359
CRBN (biochemical pActivity 6.42) -> C5 Lenalidomide
